Organism: Rattus norvegicus
Source: Gene Ontology annotations
Aspect: molecular function
Evidence codes: ISO sequence orthology

Genes annotated directly (2):
- Msh2 (mutS homolog 2): contributes to, ISO
- Msh3 (mutS homolog 3): contributes to, ISO

GO term: dinucleotide repeat insertion binding
Binding to a double-stranded DNA region containing a dinucleotide repeat insertion or a deletion resulting in unpaired dinucleotide repeats.
Identifier: GO:0032181
Parent terms: is a dinucleotide insertion or deletion binding
